Organism: Xenopus laevis
Source: Xenbase phenotype annotations

Genes whose perturbation gives this phenotype (2):
- rab7a.S (RAB7A, member RAS oncogene family S homeolog): morpholino injection PMID:36105355
- rab7a.L (RAB7A, member RAS oncogene family L homeolog): morpholino injection PMID:36105355

Phenotype: abnormal MAP kinase activity
Abnormal MAP kinase activity.
Identifier: XPO:0131692
